GO term: mitotic DNA replication checkpoint signaling
Species: Danio rerio
Database: Gene Ontology annotations
Description: A signal transduction process that contributes to a mitotic DNA replication checkpoint.
Identifier: GO:0033314
Synonyms: mitotic cell cycle DNA replication checkpoint; mitotic DNA replication checkpoint; S-M checkpoint; S-M DNA replication checkpoint; signal transduction involved in S-M checkpoint
Parent terms: is a DNA replication checkpoint signaling; is a mitotic DNA integrity checkpoint signaling; is a mitotic G2/M transition checkpoint
Aspect: biological process
Evidence codes: IBA biological aspect of ancestor; IEA electronic annotation; IMP mutant phenotype

Genes annotated directly (4):
- rad17 (RAD17 checkpoint clamp loader component): involved in, IBA
- ticrr (TopBP1-interacting, checkpoint, and replication regulator): involved in, IMP PMID:20080954; IEA; IBA
- topbp1 (DNA topoisomerase II binding protein 1): involved in, IBA
- znf830 (zinc finger protein 830): involved in, IBA
